Compound: alprazolam
Species: Homo sapiens
Database: DSigDB
Evidence: approved drug, PubChem bioassay activity

Targets (21):
- GABRE (gamma-aminobutyric acid type A receptor subunit epsilon)
- GABRA2 (gamma-aminobutyric acid type A receptor subunit alpha2)
- ATAD5 (ATPase family AAA domain containing 5): Potency 13.3332 uM; ATAD5 Potency (uM) 20.3361 uM
- GABRA1 (gamma-aminobutyric acid type A receptor subunit alpha1)
- NR3C1 (nuclear receptor subfamily 3 group C member 1): Potency 6.007 uM
- GABRB2 (gamma-aminobutyric acid type A receptor subunit beta2)
- HPGD (15-hydroxyprostaglandin dehydrogenase): Potency 15.8489 uM
- GABRP (gamma-aminobutyric acid type A receptor subunit pi)
- GABRA5 (gamma-aminobutyric acid type A receptor subunit alpha5)
- GABRB1 (gamma-aminobutyric acid type A receptor subunit beta1)
- GABRA3 (gamma-aminobutyric acid type A receptor subunit alpha3)
- GABRG2 (gamma-aminobutyric acid type A receptor subunit gamma2)
- GABRG3 (gamma-aminobutyric acid type A receptor subunit gamma3)
- AR (androgen receptor): Ratio Potency (uM) 4.25266 uM
- GABRQ (gamma-aminobutyric acid type A receptor subunit theta)
- GABRD (gamma-aminobutyric acid type A receptor subunit delta)
- ESR1 (estrogen receptor 1): Ratio Potency (uM) 6.00704 uM; ER Potency (uM) 10.1922 uM; Potency 11.8832 uM; Potency 21.3138 uM
- GABRG1 (gamma-aminobutyric acid type A receptor subunit gamma1)
- GABRA4 (gamma-aminobutyric acid type A receptor subunit alpha4)
- GABRB3 (gamma-aminobutyric acid type A receptor subunit beta3)
- GABRA6 (gamma-aminobutyric acid type A receptor subunit alpha6)
